Organism: Mus musculus
Source: miEAA, miRTarBase mature

microRNAs (1):
- mmu-miR-181a-5p

microRNA set: Arl8b
